# nephrogenic diabetes insipidus type 2

Organism: Homo sapiens
Source: Alliance of Genome Resources disease annotations
Evidence codes: IAGP association of genotype and phenotype; IEA electronic annotation

A nephrogenic diabetes insipidus that is characterized by the inability of the renal collecting ducts to absorb water in response to antidiuretic hormone and that has material basis in heterozygous, homozygous, or compound heterozygous mutation in the gene encoding the aquaporin-2 water channel (AQP2), which maps to chromosome 12q13.

Associated genes (1):
- AQP2 (aquaporin 2): implicated via orthology, IEA based on Aqp2 (Mmu) | implicated, IAGP

Identifier: DOID:0081061
Synonyms: AQP2-RELATED DISORDER; autosomal nephrogenic diabetes insipidus; autosomal nephrogenic diabetes insipidus-2; NDI2; Nephrogenic Diabetes Insipidus 2; Nephrogenic Diabetes Insipidus, Type II
Parent terms: is a autosomal dominant disease; is a autosomal recessive disease; is a nephrogenic diabetes insipidus
